Organism: Homo sapiens
Source: miEAA, miRTarBase mature

microRNAs (47):
- hsa-miR-4729
- hsa-miR-320a-3p
- hsa-miR-1296-5p
- hsa-miR-518f-3p
- hsa-miR-6864-3p
- hsa-miR-518b
- hsa-miR-4724-3p
- hsa-miR-4712-5p
- hsa-miR-5197-3p
- hsa-miR-29a-3p
- hsa-miR-181c-5p
- hsa-miR-503-5p
- hsa-miR-1911-5p
- hsa-miR-6165
- hsa-miR-3672
- hsa-miR-16-5p
- hsa-miR-770-5p
- hsa-miR-181d-5p
- hsa-miR-1253
- hsa-miR-518d-3p
- hsa-miR-9-3p
- hsa-miR-6758-5p
- hsa-miR-636
- hsa-miR-4722-5p
- hsa-miR-6868-3p
- hsa-miR-195-5p
- hsa-miR-218-5p
- hsa-miR-4262
- hsa-miR-526b-5p
- hsa-miR-191-5p
- hsa-miR-1248
- hsa-miR-21-5p
- hsa-miR-181b-5p
- hsa-miR-518c-3p
- hsa-miR-5195-3p
- hsa-miR-145-5p
- hsa-miR-4524a-3p
- hsa-miR-6859-5p
- hsa-miR-1237-3p
- hsa-miR-15a-5p
- hsa-miR-3125
- hsa-miR-3916
- hsa-miR-5696
- hsa-miR-181a-5p
- hsa-miR-15b-5p
- hsa-miR-6856-5p
- hsa-miR-518a-3p

microRNA set: RPS6KA3
